Organism: Homo sapiens
Source: Harmonizome dataset GAD Gene-Disease Associations
Set type: disease
Association: gene-disease associations curated from genetic association studies
Measurement: genetic association by data aggregation from genome-wide association and other genetic association studies

Genes (1):
- ABCB1 (ATP binding cassette subfamily B member 1)

Set: plasma cell myeloma
A bone marrow-based plasma cell neoplasm characterized by a serum monoclonal protein and skeletal destruction with osteolytic lesions, pathological fractures, bone pain, hypercalcemia, and anemia. Clinical variants include non-secretory myeloma, smoldering myeloma, indolent myeloma, and plasma cell leukemia. (WHO, 2001). A myeloma that is located_in the plasma cells in bone marrow.|A malignancy of mature PLASMA CELLS engaging in monoclonal immunoglobulin production. It is characterized by hyperglobulinemia, excess Bence-Jones proteins (free monoclonal IMMUNOGLOBULIN LIGHT CHAINS) in the urine, skeletal destruction, bone pain, and fractures. Other features include ANEMIA; HYPERCALCEMIA; and RENAL INSUFFICIENCY. (Experimental Factor Ontology, EFO_0001378)
